dihydrolipoyl dehydrogenase complex
Homo sapiens, Harmonizome dataset COMPARTMENTS Text-mining Protein Localization Evidence Scores

A protein complex that possesses alpha-ketoglutarate dehydrogenase activity. (Gene Ontology, GO_0045240)

Set type: cellular component
Association: protein-cellular component associations from automated text-mining of biomedical literature
Measurement: association by text-mining

Genes (58):
- DLST (dihydrolipoamide S-succinyltransferase)
- OGDH (oxoglutarate dehydrogenase)
- DLD (dihydrolipoamide dehydrogenase)
- DHTKD1 (dehydrogenase E1 and transketolase domain containing 1)
- PDHX (pyruvate dehydrogenase complex component X)
- MDH1 (malate dehydrogenase 1)
- MDH2 (malate dehydrogenase 2)
- IDH2 (isocitrate dehydrogenase (NADP(+)) 2)
- TKT (transketolase)
- DLAT (dihydrolipoamide S-acetyltransferase)
- CS (citrate synthase)
- ACO2 (aconitase 2)
- TFEC (transcription factor EC)
- KYAT1 (kynurenine aminotransferase 1)
- GCDH (glutaryl-CoA dehydrogenase)
- GOT1 (glutamic-oxaloacetic transaminase 1)
- ALDH5A1 (aldehyde dehydrogenase 5 family member A1)
- GOT2 (glutamic-oxaloacetic transaminase 2)
- IDH3B (isocitrate dehydrogenase (NAD(+)) 3 non-catalytic subunit beta)
- SLC19A3 (solute carrier family 19 member 3)
- PDP2 (pyruvate dehydrogenase phosphatase catalytic subunit 2)
- PIPOX (pipecolic acid and sarcosine oxidase)
- ETFB (electron transfer flavoprotein subunit beta)
- AADAT (aminoadipate aminotransferase)
- SLC19A2 (solute carrier family 19 member 2)
- PFKM (phosphofructokinase, muscle)
- SDHA (succinate dehydrogenase complex flavoprotein subunit A)
- LSM14A (LSM14A mRNA processing body assembly factor)
- OXCT1 (3-oxoacid CoA-transferase 1)
- NME3 (NME/NM23 nucleoside diphosphate kinase 3)
- SDHB (succinate dehydrogenase complex iron sulfur subunit B)
- NME4 (NME/NM23 nucleoside diphosphate kinase 4)
- SIAH2 (siah E3 ubiquitin protein ligase 2)
- RAPH1 (Ras association (RalGDS/AF-6) and pleckstrin homology domains 1)
- WDFY2 (WD repeat and FYVE domain containing 2)
- SLC25A19 (solute carrier family 25 member 19)
- PC (pyruvate carboxylase)
- PDHA1 (pyruvate dehydrogenase E1 subunit alpha 1)
- NME2 (NME/NM23 nucleoside diphosphate kinase 2)
- PDP1 (pyruvate dehydrogenase phosphatase catalytic subunit 1)
- ELANE (elastase, neutrophil expressed)
- BDH1 (3-hydroxybutyrate dehydrogenase 1)
- APOE (apolipoprotein E)
- NDUFA1 (NADH:ubiquinone oxidoreductase subunit A1)
- ASPN (asporin)
- LDHAL6A (lactate dehydrogenase A like 6A)
- ACAT1 (acetyl-CoA acetyltransferase 1)
- BCKDHB (branched chain keto acid dehydrogenase E1 subunit beta)
- ACO1 (aconitase 1)
- BCKDHA (branched chain keto acid dehydrogenase E1 subunit alpha)
- PRSS3 (serine protease 3)
- NHERF2 (NHERF family PDZ scaffold protein 2)
- GRP (gastrin releasing peptide)
- SP100 (SP100 nuclear body protein)
- PRODH (proline dehydrogenase 1)
- LBR (lamin B receptor)
- GLUL (glutamate-ammonia ligase)
- PTH (parathyroid hormone)
